Organism: Homo sapiens
Source: Probes & Drugs

Targets (64):
- PRKAA1 (protein kinase AMP-activated catalytic subunit alpha 1): biochemical pActivity 6.6
- PTK6 (protein tyrosine kinase 6): biochemical pActivity 6.71
- MAP4K4 (mitogen-activated protein kinase kinase kinase kinase 4): biochemical pActivity 5.7
- TBK1 (TANK binding kinase 1): biochemical pActivity 5.6
- SYK (spleen associated tyrosine kinase): biochemical pActivity 6.2
- SLK (STE20 like kinase): biochemical pActivity 6.8
- JAK1 (Janus kinase 1): biochemical pActivity 6.95
- EML4 (EMAP like 4): cellular pActivity 7.17
- STK3 (serine/threonine kinase 3): biochemical pActivity 5.7
- FRK (fyn related Src family tyrosine kinase): biochemical pActivity 7.8
- MAP4K2 (mitogen-activated protein kinase kinase kinase kinase 2): biochemical pActivity 6.4
- AURKB (aurora kinase B): biochemical pActivity 6.34
- FER (FER tyrosine kinase): biochemical pActivity 8.3
- PRKCG (protein kinase C gamma): biochemical pActivity 6.2
- NTRK2 (neurotrophic receptor tyrosine kinase 2): inhibitor; biochemical pActivity 8.52; cellular pActivity 8.52
- AXL (AXL receptor tyrosine kinase): biochemical pActivity 7.4
- JAK2 (Janus kinase 2): inhibitor; biochemical pActivity 7.55
- BTK (Bruton tyrosine kinase): biochemical pActivity 6.8
- MST1R (macrophage stimulating 1 receptor): biochemical pActivity 6.6
- GRK5 (G protein-coupled receptor kinase 5): biochemical pActivity 5.6
- DDR1 (discoidin domain receptor tyrosine kinase 1): biochemical pActivity 6.78
- TAOK1 (TAO kinase 1): biochemical pActivity 5.5
- TNK2 (tyrosine kinase non receptor 2): inhibitor; biochemical pActivity 7.16
- PLK4 (polo like kinase 4): biochemical pActivity 7.4
- LMTK3 (lemur tail kinase 3): biochemical pActivity 5.33
- CSF1R (colony stimulating factor 1 receptor): biochemical pActivity 7.4
- AURKA (aurora kinase A): biochemical pActivity 6.47
- CLK2 (CDC like kinase 2): biochemical pActivity 6.0
- ROS1 (ROS proto-oncogene 1, receptor tyrosine kinase): inhibitor; biochemical pActivity 8.15; cellular pActivity 8.3
- CAMK1D (calcium/calmodulin dependent protein kinase ID): biochemical pActivity 5.6
- PTK2 (protein tyrosine kinase 2): biochemical pActivity 6.92
- HIPK2 (homeodomain interacting protein kinase 2): biochemical pActivity 5.8
- LTK (leukocyte receptor tyrosine kinase): biochemical pActivity 8.8
- MET (MET proto-oncogene, receptor tyrosine kinase): biochemical pActivity 6.1
- PRKCQ (protein kinase C theta): biochemical pActivity 5.8
- RET (ret proto-oncogene): biochemical pActivity 6.9
- KDR (kinase insert domain receptor): biochemical pActivity 6.4
- LYN (LYN proto-oncogene, Src family tyrosine kinase): biochemical pActivity 6.7
- CLK4 (CDC like kinase 4): biochemical pActivity 6.7
- FYN (FYN proto-oncogene, Src family tyrosine kinase): biochemical pActivity 6.4
- BLK (BLK proto-oncogene, Src family tyrosine kinase): biochemical pActivity 6.7
- FGFR1 (fibroblast growth factor receptor 1): biochemical pActivity 6.6
- LCK (LCK proto-oncogene, Src family tyrosine kinase): biochemical pActivity 6.3
- SRC (SRC proto-oncogene, non-receptor tyrosine kinase): biochemical pActivity 7.5
- JAK3 (Janus kinase 3): biochemical pActivity 6.38
- ACVRL1 (activin A receptor like type 1): biochemical pActivity 7.92
- NTRK1 (neurotrophic receptor tyrosine kinase 1): inhibitor; biochemical pActivity 9.0; cellular pActivity 7.94
- RPS6KA3 (ribosomal protein S6 kinase A3): biochemical pActivity 5.9
- ALK (ALK receptor tyrosine kinase): inhibitor; biochemical pActivity 7.92
- FGFR3 (fibroblast growth factor receptor 3): biochemical pActivity 6.8
- KIT (KIT proto-oncogene, receptor tyrosine kinase): biochemical pActivity 6.8
- DAPK3 (death associated protein kinase 3): biochemical pActivity 5.6
- IGF1R (insulin like growth factor 1 receptor): biochemical pActivity 6.58
- CDK7 (cyclin dependent kinase 7): biochemical pActivity 5.9
- FLT4 (fms related receptor tyrosine kinase 4): biochemical pActivity 6.7
- MAP4K5 (mitogen-activated protein kinase kinase kinase kinase 5): biochemical pActivity 6.2
- NTRK3 (neurotrophic receptor tyrosine kinase 3): inhibitor; biochemical pActivity 8.3; cellular pActivity 8.52
- INSR (insulin receptor): biochemical pActivity 6.68
- LRRK2 (leucine rich repeat kinase 2): biochemical pActivity 5.6
- FLT3 (fms related receptor tyrosine kinase 3): biochemical pActivity 6.64
- FLT1 (fms related receptor tyrosine kinase 1): biochemical pActivity 6.1
- ABL1 (ABL proto-oncogene 1, non-receptor tyrosine kinase): biochemical pActivity 6.5
- PKN2 (protein kinase N2): biochemical pActivity 5.9
- TNK1 (tyrosine kinase non receptor 1): biochemical pActivity 5.83

Compound: ENTRECTINIB
